Organism: Homo sapiens
Source: Harmonizome dataset DisGeNET Gene-Phenotype Associations
Set type: phenotype
Association: gene-phenotype associations curated from genetic association studies
Measurement: genetic association by data aggregation from genome-wide association and other genetic association studies

Genes (12):
- ASXL1 (ASXL transcriptional regulator 1)
- ATP13A2 (ATPase cation transporting 13A2)
- CLPB (ClpB family mitochondrial disaggregase)
- IGFALS (insulin like growth factor binding protein acid labile subunit)
- MCL1 (MCL1 apoptosis regulator, BCL2 family member)
- PAFAH1B1 (platelet activating factor acetylhydrolase 1b regulatory subunit 1)
- PLA2G6 (phospholipase A2 group VI)
- SF3B1 (splicing factor 3b subunit 1)
- SOD1 (superoxide dismutase 1)
- TAC1 (tachykinin precursor 1)
- TET2 (tet methylcytosine dioxygenase 2)
- YWHAE (tyrosine 3-monooxygenase/tryptophan 5-monooxygenase activation protein epsilon)

Gene set: Swallowing Problem
Link: https://www.disgenet.org/browser/0/1/0/C0392678
